repaglinide
Homo sapiens, DrugCentral

Targets (5):
- ABCC8 (ATP binding cassette subfamily C member 8): pKd 7.3; ion channel
- SLC22A1 (solute carrier family 22 member 1): pIC50 5.04; transporter
- SLCO1B1 (solute carrier organic anion transporter family member 1B1): transporter
- KCNJ11 (potassium inwardly rectifying channel subfamily J member 11): blocker; mechanism of action; pKi 9.14; ion channel
- ABCC9 (ATP binding cassette subfamily C member 9): blocker; pKi 8.81; ion channel
